laminin-10 complex
Homo sapiens, Harmonizome dataset COMPARTMENTS Text-mining Protein Localization Evidence Scores

A laminin complex composed of alpha5, beta1 and gamma1 polypeptide chains. (Gene Ontology, GO_0043259)

Set type: cellular component
Association: protein-cellular component associations from automated text-mining of biomedical literature
Measurement: association by text-mining

Genes (43):
LAMB2, LAMA5, BCAM, LAMA4, OCIAD1, ITGA3, ITGA6, NID1, CTSF, ITGB1, FN1, AMTN, NID2, SDK1, DAG1, LGALS3BP, LAMA1, PHYH, LAMB1, FBN1, CD151, FGF3, LAMC1, PBK, TNC,
MMP10, ITGB4, SEBOX, GLIS2, AKT1, FBLN1, DOCK1, COL4A1, LGALS3, SHH, LAMA3, ITGB7, ITGB8, ITGB6, FGF4, FGFR3, NTN1, ACTN4
